regulation of restriction endodeoxyribonuclease activity (GO:0032072)
Rattus norvegicus, miEAA, GO Annotations indirect mature

microRNAs (1):
- rno-miR-141-3p
